HEPACAM (Homo sapiens): relations recorded in MSigDB transcription factor motif sets

HEPACAM has its expression controlled by CEBPD; HNF1A; LEF1; MAF; MAZ; MYB; NR1H3; NR3C1; PITX2; POU2F1; POU3F2; SMAD4; STAT1; STAT2.